# WP236 Adipogenesis

Organism: Homo sapiens
Source: miEAA, miRWalk Pathways mature

microRNAs (186):
hsa-let-7a-5p, hsa-let-7b-5p, hsa-let-7c-5p, hsa-let-7d-5p, hsa-let-7e, hsa-let-7e-5p, hsa-let-7f-5p, hsa-let-7i-5p, hsa-miR-1-3p, hsa-miR-100-5p, hsa-miR-101-3p, hsa-miR-103a-3p, hsa-miR-106a-5p, hsa-miR-106b-3p, hsa-miR-106b-5p, hsa-miR-107, hsa-miR-10a-5p, hsa-miR-10b-5p, hsa-miR-122-5p, hsa-miR-1226-3p, hsa-miR-1229-3p, hsa-miR-124-3p, hsa-miR-125a-5p, hsa-miR-125b-5p, hsa-miR-126-3p,
hsa-miR-1260b, hsa-miR-128-3p, hsa-miR-1296-5p, hsa-miR-1301-3p, hsa-miR-130a-3p, hsa-miR-130b-3p, hsa-miR-130b-5p, hsa-miR-132-3p, hsa-miR-133a-3p, hsa-miR-133b, hsa-miR-137-3p, hsa-miR-138-5p, hsa-miR-141-3p, hsa-miR-143-3p, hsa-miR-145-5p, hsa-miR-146a-5p, hsa-miR-146b-5p, hsa-miR-148a-3p, hsa-miR-148b-3p, hsa-miR-149-3p, hsa-miR-149-5p, hsa-miR-150-5p, hsa-miR-152-3p, hsa-miR-153-3p, hsa-miR-155-5p,
hsa-miR-15a-5p, hsa-miR-15b-5p, hsa-miR-16-5p, hsa-miR-17-5p, hsa-miR-181a-5p, hsa-miR-181b-5p, hsa-miR-182-5p, hsa-miR-183-5p, hsa-miR-185-5p, hsa-miR-186-5p, hsa-miR-18a-3p, hsa-miR-18a-5p, hsa-miR-191-5p, hsa-miR-192-5p, hsa-miR-193a-5p, hsa-miR-193b-3p, hsa-miR-196a-5p, hsa-miR-197-3p, hsa-miR-199a-5p, hsa-miR-199b-5p, hsa-miR-19a-3p, hsa-miR-19b-3p, hsa-miR-200a-3p, hsa-miR-200b-3p, hsa-miR-203a-3p,
hsa-miR-204-5p, hsa-miR-205-5p, hsa-miR-208a-3p, hsa-miR-208b-3p, hsa-miR-20a-5p, hsa-miR-20b-5p, hsa-miR-21-5p, hsa-miR-2110, hsa-miR-212-3p, hsa-miR-214-3p, hsa-miR-215-5p, hsa-miR-217-5p, hsa-miR-218-5p, hsa-miR-22-3p, hsa-miR-221-3p, hsa-miR-222-3p, hsa-miR-223-3p, hsa-miR-23a-3p, hsa-miR-23b-3p, hsa-miR-24-3p, hsa-miR-25-3p, hsa-miR-26a-5p, hsa-miR-26b-5p, hsa-miR-27a-3p, hsa-miR-27b-3p,
hsa-miR-28-5p, hsa-miR-296-3p, hsa-miR-298, hsa-miR-299-5p, hsa-miR-29a-3p, hsa-miR-29b-3p, hsa-miR-301a-3p, hsa-miR-302a-3p, hsa-miR-30a-3p, hsa-miR-30a-5p, hsa-miR-30b-5p, hsa-miR-30c-5p, hsa-miR-31-5p, hsa-miR-32-5p, hsa-miR-320a-3p, hsa-miR-324-3p, hsa-miR-324-5p, hsa-miR-328-3p, hsa-miR-330-3p, hsa-miR-330-5p, hsa-miR-331-3p, hsa-miR-335-5p, hsa-miR-337-3p, hsa-miR-33a-5p, hsa-miR-340-5p,
hsa-miR-345-5p, hsa-miR-346, hsa-miR-34a-5p, hsa-miR-34b-5p, hsa-miR-362-3p, hsa-miR-363-3p, hsa-miR-365a-3p, hsa-miR-372-3p, hsa-miR-374a-5p, hsa-miR-374b-5p, hsa-miR-378a-3p, hsa-miR-378a-5p, hsa-miR-421, hsa-miR-423-3p, hsa-miR-423-5p, hsa-miR-424-5p, hsa-miR-425-3p, hsa-miR-451a, hsa-miR-455-3p, hsa-miR-484, hsa-miR-503-5p, hsa-miR-504-5p, hsa-miR-505-5p, hsa-miR-515-3p, hsa-miR-519a-3p,
hsa-miR-519b-3p, hsa-miR-519c-3p, hsa-miR-519d-3p, hsa-miR-519e-3p, hsa-miR-520a-3p, hsa-miR-520b-3p, hsa-miR-520h, hsa-miR-532-3p, hsa-miR-572, hsa-miR-590-3p, hsa-miR-613, hsa-miR-615-3p, hsa-miR-625-5p, hsa-miR-633, hsa-miR-639, hsa-miR-652-3p, hsa-miR-654-3p, hsa-miR-657, hsa-miR-671-5p, hsa-miR-675-5p, hsa-miR-7-5p, hsa-miR-744-5p, hsa-miR-769-5p, hsa-miR-877-3p, hsa-miR-877-5p,
hsa-miR-9-5p, hsa-miR-92a-1-5p, hsa-miR-92a-3p, hsa-miR-92b-3p, hsa-miR-93-3p, hsa-miR-93-5p, hsa-miR-942-5p, hsa-miR-96-5p, hsa-miR-98-5p, hsa-miR-99a-5p, hsa-miR-99b-5p
